PMC3102668-pone.0019774.s020.xls-LT7 Vs LT6-up Regulation-Human Gene
Homo sapiens, Enrichr library Rummagene signatures

Study: PMC3102668
Set type: gene sets mined from supplementary tables of open-access papers
Resource: https://rummagene.com/

Labelled up (36):
HLA-DQA2, LDHA, AIFM1, NDUFA5, LY6E, PINK1, USF2, NDRG2, HACD1, ARPC1B, NSD1, PDLIM7, CD74, ADIPOR2, FDFT1, STRADB, NDUFS1, SGCD, CCNI, MYOM1, CMTM3, MLF1, RNASEK, ECI1, TYMS,
ADI1, EPHX1, UBD, GYG1, AKR1B1, VDAC1, RILP, GPD1, NDUFB7, LGALS3BP, HLA-DQA1
